Organism: Homo sapiens
Source: miEAA, miRTarBase mature

microRNAs (54):
hsa-miR-6791-3p, hsa-miR-1237-3p, hsa-miR-1248, hsa-miR-216a-5p, hsa-miR-6747-3p, hsa-miR-345-5p, hsa-miR-7162-5p, hsa-miR-214-5p, hsa-miR-302a-5p, hsa-miR-516b-3p, hsa-miR-9-3p, hsa-miR-4667-3p, hsa-miR-660-3p, hsa-miR-6817-3p, hsa-miR-148b-3p, hsa-miR-3622b-5p, hsa-miR-483-3p, hsa-miR-148a-3p, hsa-miR-4722-3p, hsa-miR-10a-5p, hsa-miR-6829-3p, hsa-miR-6873-3p, hsa-miR-6847-3p, hsa-miR-4469, hsa-miR-152-3p,
hsa-miR-4284, hsa-miR-302c-3p, hsa-miR-24-3p, hsa-miR-4797-3p, hsa-miR-6860, hsa-miR-7110-3p, hsa-miR-6749-3p, hsa-miR-4264, hsa-miR-6727-3p, hsa-miR-378a-5p, hsa-miR-216b-5p, hsa-miR-98-5p, hsa-miR-5193, hsa-miR-520f-3p, hsa-miR-4253, hsa-miR-6778-3p, hsa-miR-6862-5p, hsa-miR-1285-3p, hsa-miR-3187-5p, hsa-miR-3945, hsa-miR-612, hsa-miR-6836-3p, hsa-miR-942-5p, hsa-miR-5189-5p, hsa-miR-6811-3p,
hsa-miR-484, hsa-miR-516a-3p, hsa-miR-6514-3p, hsa-miR-1470

microRNA set: SORD
